microRNA set: brush border membrane (GO:0031526)
Species: Homo sapiens
Database: miEAA, GO Annotations indirect mature

microRNAs (471):
hsa-let-7a-5p, hsa-let-7b-5p, hsa-let-7c-5p, hsa-let-7d-5p, hsa-let-7e-5p, hsa-let-7f-5p, hsa-let-7g-5p, hsa-let-7i-5p, hsa-miR-1-3p, hsa-miR-100-5p, hsa-miR-101-3p, hsa-miR-103a-3p, hsa-miR-106a-3p, hsa-miR-106a-5p, hsa-miR-106b-5p, hsa-miR-107, hsa-miR-10a-5p, hsa-miR-10b-5p, hsa-miR-1193, hsa-miR-1199-3p, hsa-miR-1207-5p, hsa-miR-122-3p, hsa-miR-122-5p, hsa-miR-1224-3p, hsa-miR-1225-3p,
hsa-miR-1225-5p, hsa-miR-1228-5p, hsa-miR-1231, hsa-miR-1233-3p, hsa-miR-124-3p, hsa-miR-1244, hsa-miR-1245b-3p, hsa-miR-1247-5p, hsa-miR-125a-3p, hsa-miR-125a-5p, hsa-miR-1261, hsa-miR-1266-5p, hsa-miR-1267, hsa-miR-1271-3p, hsa-miR-1273h-5p, hsa-miR-128-3p, hsa-miR-1281, hsa-miR-1285-3p, hsa-miR-1288-3p, hsa-miR-1301-3p, hsa-miR-1302, hsa-miR-1305, hsa-miR-1307-3p, hsa-miR-130b-3p, hsa-miR-130b-5p,
hsa-miR-132-5p, hsa-miR-138-1-3p, hsa-miR-140-5p, hsa-miR-141-3p, hsa-miR-142-3p, hsa-miR-146a-5p, hsa-miR-146b-5p, hsa-miR-1470, hsa-miR-148b-3p, hsa-miR-149-3p, hsa-miR-149-5p, hsa-miR-1537-3p, hsa-miR-155-5p, hsa-miR-15a-5p, hsa-miR-15b-5p, hsa-miR-16-2-3p, hsa-miR-16-5p, hsa-miR-17-5p, hsa-miR-181a-2-3p, hsa-miR-181a-5p, hsa-miR-1827, hsa-miR-185-5p, hsa-miR-186-3p, hsa-miR-186-5p, hsa-miR-18a-3p,
hsa-miR-18a-5p, hsa-miR-1909-3p, hsa-miR-190a-3p, hsa-miR-1913, hsa-miR-192-5p, hsa-miR-195-3p, hsa-miR-195-5p, hsa-miR-196a-3p, hsa-miR-196a-5p, hsa-miR-1976, hsa-miR-19a-3p, hsa-miR-19b-3p, hsa-miR-200a-3p, hsa-miR-200c-5p, hsa-miR-203b-3p, hsa-miR-208a-5p, hsa-miR-208b-5p, hsa-miR-20a-5p, hsa-miR-20b-5p, hsa-miR-21-5p, hsa-miR-211-3p, hsa-miR-212-3p, hsa-miR-218-5p, hsa-miR-221-3p, hsa-miR-222-3p,
hsa-miR-2277-3p, hsa-miR-2277-5p, hsa-miR-23b-3p, hsa-miR-24-3p, hsa-miR-26b-5p, hsa-miR-27a-3p, hsa-miR-296-5p, hsa-miR-299-5p, hsa-miR-29b-1-5p, hsa-miR-29b-2-5p, hsa-miR-301a-3p, hsa-miR-302a-3p, hsa-miR-302b-3p, hsa-miR-302c-3p, hsa-miR-302d-3p, hsa-miR-302e, hsa-miR-3064-5p, hsa-miR-3074-3p, hsa-miR-30a-5p, hsa-miR-30b-3p, hsa-miR-30b-5p, hsa-miR-30c-1-3p, hsa-miR-30c-2-3p, hsa-miR-30c-5p, hsa-miR-30d-5p,
hsa-miR-30e-5p, hsa-miR-31-5p, hsa-miR-3116, hsa-miR-3120-3p, hsa-miR-3121-5p, hsa-miR-3122, hsa-miR-3125, hsa-miR-3127-3p, hsa-miR-3130-3p, hsa-miR-3133, hsa-miR-3134, hsa-miR-3135b, hsa-miR-3144-3p, hsa-miR-3144-5p, hsa-miR-3145-3p, hsa-miR-3152-5p, hsa-miR-3167, hsa-miR-3173-3p, hsa-miR-3187-3p, hsa-miR-3187-5p, hsa-miR-3189-3p, hsa-miR-3189-5p, hsa-miR-3190-5p, hsa-miR-3191-3p, hsa-miR-3194-3p,
hsa-miR-3194-5p, hsa-miR-3198, hsa-miR-3199, hsa-miR-320a-3p, hsa-miR-323b-5p, hsa-miR-324-3p, hsa-miR-328-3p, hsa-miR-335-3p, hsa-miR-335-5p, hsa-miR-339-5p, hsa-miR-33a-5p, hsa-miR-340-5p, hsa-miR-3609, hsa-miR-3613-3p, hsa-miR-3613-5p, hsa-miR-3614-3p, hsa-miR-3614-5p, hsa-miR-3620-3p, hsa-miR-3652, hsa-miR-365a-3p, hsa-miR-365a-5p, hsa-miR-365b-5p, hsa-miR-3663-5p, hsa-miR-3664-3p, hsa-miR-3667-5p,
hsa-miR-367-5p, hsa-miR-3682-5p, hsa-miR-3689a-3p, hsa-miR-3689b-3p, hsa-miR-3689c, hsa-miR-369-3p, hsa-miR-371a-5p, hsa-miR-371b-5p, hsa-miR-372-3p, hsa-miR-372-5p, hsa-miR-373-3p, hsa-miR-373-5p, hsa-miR-374a-5p, hsa-miR-374b-5p, hsa-miR-378a-5p, hsa-miR-379-3p, hsa-miR-380-3p, hsa-miR-382-5p, hsa-miR-383-5p, hsa-miR-3913-5p, hsa-miR-3916, hsa-miR-3924, hsa-miR-3926, hsa-miR-3927-3p, hsa-miR-3929,
hsa-miR-3960, hsa-miR-3973, hsa-miR-410-5p, hsa-miR-411-3p, hsa-miR-421, hsa-miR-423-3p, hsa-miR-4251, hsa-miR-4253, hsa-miR-4259, hsa-miR-4270, hsa-miR-4275, hsa-miR-4279, hsa-miR-4298, hsa-miR-4306, hsa-miR-4309, hsa-miR-4312, hsa-miR-432-3p, hsa-miR-432-5p, hsa-miR-433-3p, hsa-miR-4421, hsa-miR-4424, hsa-miR-4430, hsa-miR-4433a-5p, hsa-miR-4433b-5p, hsa-miR-4438,
hsa-miR-4441, hsa-miR-4451, hsa-miR-4458, hsa-miR-4467, hsa-miR-4469, hsa-miR-4470, hsa-miR-4476, hsa-miR-4478, hsa-miR-448, hsa-miR-4485-5p, hsa-miR-4490, hsa-miR-4495, hsa-miR-4496, hsa-miR-4500, hsa-miR-4506, hsa-miR-450a-1-3p, hsa-miR-450b-5p, hsa-miR-4511, hsa-miR-4517, hsa-miR-4518, hsa-miR-451b, hsa-miR-4529-5p, hsa-miR-4533, hsa-miR-4534, hsa-miR-4539,
hsa-miR-455-5p, hsa-miR-4634, hsa-miR-4635, hsa-miR-4641, hsa-miR-4646-3p, hsa-miR-4649-3p, hsa-miR-4652-5p, hsa-miR-4653-3p, hsa-miR-4655-5p, hsa-miR-4667-3p, hsa-miR-4667-5p, hsa-miR-4668-5p, hsa-miR-4687-3p, hsa-miR-4696, hsa-miR-4698, hsa-miR-4700-5p, hsa-miR-4703-3p, hsa-miR-4705, hsa-miR-4706, hsa-miR-4709-5p, hsa-miR-4712-3p, hsa-miR-4715-5p, hsa-miR-4719, hsa-miR-4722-3p, hsa-miR-4724-5p,
hsa-miR-4725-5p, hsa-miR-4726-3p, hsa-miR-4728-5p, hsa-miR-4731-3p, hsa-miR-4731-5p, hsa-miR-4736, hsa-miR-4740-5p, hsa-miR-4749-5p, hsa-miR-4758-3p, hsa-miR-4760-3p, hsa-miR-4763-3p, hsa-miR-4775, hsa-miR-4777-3p, hsa-miR-4789-5p, hsa-miR-4790-3p, hsa-miR-4793-3p, hsa-miR-4796-3p, hsa-miR-4801, hsa-miR-4802-3p, hsa-miR-484, hsa-miR-485-5p, hsa-miR-487a-3p, hsa-miR-490-5p, hsa-miR-494-5p, hsa-miR-495-3p,
hsa-miR-496, hsa-miR-497-3p, hsa-miR-499a-3p, hsa-miR-5002-3p, hsa-miR-5011-5p, hsa-miR-5047, hsa-miR-508-5p, hsa-miR-5089-5p, hsa-miR-512-3p, hsa-miR-5189-5p, hsa-miR-5197-5p, hsa-miR-519a-3p, hsa-miR-519b-3p, hsa-miR-519c-3p, hsa-miR-519d-3p, hsa-miR-520a-3p, hsa-miR-520b-3p, hsa-miR-520c-3p, hsa-miR-520d-3p, hsa-miR-520e-3p, hsa-miR-520g-3p, hsa-miR-520h, hsa-miR-526b-3p, hsa-miR-541-3p, hsa-miR-544a,
hsa-miR-548aa, hsa-miR-548ah-5p, hsa-miR-548ap-3p, hsa-miR-548av-3p, hsa-miR-548az-5p, hsa-miR-548c-3p, hsa-miR-548e-5p, hsa-miR-548g-3p, hsa-miR-548s, hsa-miR-548t-3p, hsa-miR-548t-5p, hsa-miR-550a-3-5p, hsa-miR-550a-3p, hsa-miR-550a-5p, hsa-miR-550b-2-5p, hsa-miR-556-5p, hsa-miR-5571-5p, hsa-miR-5583-3p, hsa-miR-5589-5p, hsa-miR-5590-5p, hsa-miR-5683, hsa-miR-5688, hsa-miR-5691, hsa-miR-5692b, hsa-miR-5692c,
hsa-miR-5694, hsa-miR-5699-3p, hsa-miR-5699-5p, hsa-miR-570-3p, hsa-miR-582-3p, hsa-miR-582-5p, hsa-miR-583, hsa-miR-589-5p, hsa-miR-598-3p, hsa-miR-607, hsa-miR-6072, hsa-miR-610, hsa-miR-612, hsa-miR-6131, hsa-miR-615-5p, hsa-miR-616-5p, hsa-miR-619-5p, hsa-miR-635, hsa-miR-637, hsa-miR-640, hsa-miR-6500-3p, hsa-miR-6501-3p, hsa-miR-6504-5p, hsa-miR-6506-5p, hsa-miR-6512-3p,
hsa-miR-6513-5p, hsa-miR-6516-3p, hsa-miR-6516-5p, hsa-miR-654-5p, hsa-miR-655-5p, hsa-miR-661, hsa-miR-665, hsa-miR-670-3p, hsa-miR-6715b-3p, hsa-miR-6720-5p, hsa-miR-6722-3p, hsa-miR-6724-5p, hsa-miR-6727-3p, hsa-miR-6729-3p, hsa-miR-6747-3p, hsa-miR-6754-5p, hsa-miR-6756-3p, hsa-miR-6768-3p, hsa-miR-6771-3p, hsa-miR-6773-5p, hsa-miR-6774-5p, hsa-miR-6777-5p, hsa-miR-6778-3p, hsa-miR-6779-5p, hsa-miR-6780a-5p,
hsa-miR-6782-3p, hsa-miR-6785-5p, hsa-miR-6786-5p, hsa-miR-6788-5p, hsa-miR-6790-3p, hsa-miR-6793-3p, hsa-miR-6799-5p, hsa-miR-6802-3p, hsa-miR-6805-3p, hsa-miR-6807-5p, hsa-miR-6808-5p, hsa-miR-6810-5p, hsa-miR-6814-5p, hsa-miR-6821-3p, hsa-miR-6825-5p, hsa-miR-6831-5p, hsa-miR-6836-3p, hsa-miR-6843-3p, hsa-miR-6848-3p, hsa-miR-6849-3p, hsa-miR-6859-5p, hsa-miR-6860, hsa-miR-6862-5p, hsa-miR-6865-3p, hsa-miR-6872-3p,
hsa-miR-6876-5p, hsa-miR-6883-5p, hsa-miR-6884-5p, hsa-miR-6889-3p, hsa-miR-6889-5p, hsa-miR-6890-5p, hsa-miR-6891-3p, hsa-miR-6891-5p, hsa-miR-6893-5p, hsa-miR-7-1-3p, hsa-miR-7-2-3p, hsa-miR-7-5p, hsa-miR-7106-5p, hsa-miR-7151-3p, hsa-miR-7153-5p, hsa-miR-7155-5p, hsa-miR-7156-3p, hsa-miR-7158-3p, hsa-miR-7160-5p, hsa-miR-766-3p, hsa-miR-766-5p, hsa-miR-767-5p, hsa-miR-7703, hsa-miR-7704, hsa-miR-7974,
hsa-miR-8052, hsa-miR-8063, hsa-miR-8064, hsa-miR-8072, hsa-miR-8082, hsa-miR-8087, hsa-miR-8089, hsa-miR-8485, hsa-miR-875-5p, hsa-miR-876-5p, hsa-miR-877-3p, hsa-miR-887-5p, hsa-miR-889-3p, hsa-miR-9-5p, hsa-miR-92a-3p, hsa-miR-93-5p, hsa-miR-939-3p, hsa-miR-939-5p, hsa-miR-940, hsa-miR-9500, hsa-miR-98-5p
